Organism: Xenopus tropicalis
Source: Xenbase phenotype annotations

Genes whose perturbation gives this phenotype (1):
- ptf1a (pancreas associated transcription factor 1a): CRISPR PMID:24401372

Phenotype: decreased size of the pancreas
An abnormal reduction in the size of the pancreas.
Identifier: XPO:0103356
Synonyms: abnormally small pancreas
